Guide to Pharmacology Chemical Ligands of Receptors
Organism: Homo sapiens
Source: Harmonizome
Chemical ligand-receptor interactions curated by experts

7β 27-dihydroxycholesterol: GPR183
Ro15-4513: GABRA1, GABRA2, GABRA3, GABRA4, GABRA5, GABRA6
methyl 5-[(4-tert-butylbenzoyl)amino]-2H-1 2 4-triazole-3-carboxylate: F12
[His4 Tyr5 Trp6 His7]TIP39 (human): PTH2R
[D-Trp8]γ-MSH: MC3R
dimethyl-W84: CHRM2
3-{2-[(3R 5S)-7-chloro-5-(2 3-dimethoxyphenyl)-1-(3-hydroxy-2 2-dimethylpropyl)-2-oxo-1 2 3 5-tetrahydro-4 1-benzoxazepin-3-yl]acetamido}propanoic acid: FDFT1
{[(3-{[(3E)-4 8-dimethylnona-3 7-dien-1-yl](methyl)amino}propoxy)(hydroxy)phosphoryl]oxy}phosphonic acid: GGPS1
α-fluoromethylenephosphonate: LPAR3
2-amino-4-methylpyridine: NOS2
butyric acid: FFAR2, FFAR3, HDAC1, HDAC2, HDAC3, HDAC8
  A four-carbon straight-chain saturated fatty acid. (Chemical Entities of Biological Interest Ontology, CHEBI_30772)
α-conotoxin PnIA: CHRNA3, CHRNA5
KRP 203-phosphate: S1PR1, S1PR4
H-c[DCys-Phe-LAgl(NβMe benzoyl)-DTrp-Lys-Thr-Phe-Cys]-OH: SSTR4
[Arg14Lys15]N/OFQ: OPRL1
[35S]non-peptide OT antagonist: OXTR
P'-geranyl 3 5 7-trihydroxy-3-methylheptanate 7-diphosphate: MVD
α-scorpion toxin: SCN2A, SCN5A
[3H]5-oxo-ETE: OXER1
β3-tetrapeptide: SSTR4
α-methylnoradrenaline: ADRA1D
  A catecholamine that has formula C9H13NO3. (Chemical Entities of Biological Interest Ontology, CHEBI_10304)
N-{3-[(3R)-5-amino-3-methyl-3 6-dihydro-2H-1 4-oxazin-3-yl]-4-fluorophenyl}-5-chloro-3-methylpyridine-2-carboxamide: BACE2
[3H]N/OFQ: OPRL1
ibandronic acid: FDFT1, FDPS
(des 1-8) A-chain INSL3 analogue: RXFP2
vMIP-III: CCR4
benzyl bromide: TRPA1
  A member of the class of benzyl bromides that is toluene substituted on the alpha-carbon with bromine. (Chemical Entities of Biological Interest Ontology, CHEBI_59858)
4α-PDD: TRPV4
[125I]GLP-1-(7-36)-amide: GLP1R
2-methyl-3-phenethyl-3H-pyrimidin-4-one: CASR
